# SLC29A2

Organism: Homo sapiens
Source: miEAA, miRTarBase mature

microRNAs (34):
hsa-miR-1251-3p, hsa-miR-1321, hsa-miR-185-5p, hsa-miR-2467-3p, hsa-miR-29a-3p, hsa-miR-29b-3p, hsa-miR-29c-3p, hsa-miR-3065-3p, hsa-miR-3150b-3p, hsa-miR-3688-3p, hsa-miR-4270, hsa-miR-4281, hsa-miR-4306, hsa-miR-4441, hsa-miR-4449, hsa-miR-4450, hsa-miR-4481, hsa-miR-4644, hsa-miR-4693-3p, hsa-miR-4739, hsa-miR-4745-5p, hsa-miR-4756-5p, hsa-miR-4773, hsa-miR-4784, hsa-miR-503-3p,
hsa-miR-6077, hsa-miR-6754-5p, hsa-miR-6758-5p, hsa-miR-6856-5p, hsa-miR-6857-5p, hsa-miR-7-5p, hsa-miR-7106-5p, hsa-miR-765, hsa-miR-93-5p
